Organism: Mus musculus
Source: Enrichr library MGI Mammalian Phenotype Level 4 2024
Set type: genes associated with a phenotype
Resource: http://www.informatics.jax.org/

Genes (26):
- Adrb2 (adrenergic receptor, beta 2)
- Alcam (activated leukocyte cell adhesion molecule)
- Aspa (aspartoacylase)
- Atoh7 (atonal bHLH transcription factor 7)
- Barhl2 (BarH like homeobox 2)
- Cdkn2a (cyclin dependent kinase inhibitor 2A)
- Cln3 (CLN3 lysosomal/endosomal transmembrane protein, battenin)
- Dscam (DS cell adhesion molecule)
- Dscaml1 (DS cell adhesion molecule like 1)
- Fkrp (fukutin related protein)
- Gas1 (growth arrest specific 1)
- Gjd2 (gap junction protein, delta 2)
- Hs6st1 (heparan sulfate 6-O-sulfotransferase 1)
- INS
- Large1 (LARGE xylosyl- and glucuronyltransferase 1)
- Neurod1 (neurogenic differentiation 1)
- Nr2e1 (nuclear receptor subfamily 2, group E, member 1)
- Pax6 (paired box 6)
- Rorb (RAR-related orphan receptor beta)
- Rpl24 (ribosomal protein L24)
- Scrib (scribbled planar cell polarity)
- Six6 (sine oculis-related homeobox 6)
- Slc1a3 (solute carrier family 1 (glial high affinity glutamate transporter), member 3)
- Sod1 (superoxide dismutase 1, soluble)
- Tenm2 (teneurin transmembrane protein 2)
- Tyr (tyrosinase)

Gene list: Abnormal Retina Ganglion Layer Morphology MP:0005241
